IL21R
Homo sapiens, miEAA, NPInter mature

microRNAs (11):
- hsa-miR-15b-5p
- hsa-miR-103a-2-5p
- hsa-miR-424-5p
- hsa-miR-149-3p
- hsa-miR-195-3p
- hsa-miR-16-1-3p
- hsa-miR-296-3p
- hsa-miR-767-3p
- hsa-miR-503-3p
- hsa-miR-497-3p
- hsa-miR-593-3p
